# positive regulation of aggregation involved in sorocarp development

Organism: Dictyostelium discoideum
Source: Gene Ontology annotations
Aspect: biological process
Evidence codes: IMP mutant phenotype

Any process that increases the frequency, rate or extent of aggregation involved in sorocarp development. Aggregation involved in sorocarp development is the process whose specific outcome is the progression of the aggregate over time, from its formation to the point when a slug is formed. Aggregate development begins in response to starvation and continues by the chemoattractant-mediated movement of cells toward each other. The aggregate is a multicellular structure that gives rise to the slug.

Genes annotated directly (1):
- gbfA (G-box binding factor): acts upstream of or within, IMP PMID:8125261

Identifier: GO:0110013
Parent terms: is a positive regulation of response to nutrient levels; is a positive regulation of cellular process; is a positive regulation of developmental process; is a regulation of aggregation involved in sorocarp development
Regulates: positively regulates aggregation involved in sorocarp development
